GO term: xylitol metabolic process
Species: Macaca mulatta
Database: Gene Ontology annotations
Description: The chemical reactions and pathways involving xylitol, a five-carbon sugar alcohol derived from xylose by reduction of the carbonyl group. It is as sweet as sucrose and is used as a noncariogenic sweetner and as a sugar substitute in diabetic diets.
Identifier: GO:0051164
Synonyms: xylitol metabolism
Parent terms: is a pentitol metabolic process
Child terms with annotated genes: xylitol catabolic process (1)
Aspect: biological process
Evidence codes: IEA electronic annotation

Genes annotated directly (1):
- SORD (sorbitol dehydrogenase): involved in, IEA
